Organism: Homo sapiens
Source: MSigDB 2026.2.Hs, KEGG legacy pathways

Members (131):
- APAF1 (apoptotic peptidase activating factor 1)
- ATP5F1A (ATP synthase F1 subunit alpha)
- ATP5F1B (ATP synthase F1 subunit beta)
- ATP5F1C (ATP synthase F1 subunit gamma)
- ATP5F1D (ATP synthase F1 subunit delta)
- ATP5F1E (ATP synthase F1 subunit epsilon)
- ATP5MC1 (ATP synthase membrane subunit c locus 1)
- ATP5MC1P5 (ATP synthase membrane subunit c locus 1 pseudogene 5)
- ATP5MC2 (ATP synthase membrane subunit c locus 2)
- ATP5MC3 (ATP synthase membrane subunit c locus 3)
- ATP5PB (ATP synthase peripheral stalk-membrane subunit b)
- ATP5PD (ATP synthase peripheral stalk subunit d)
- ATP5PF (ATP synthase peripheral stalk subunit F6)
- ATP5PO (ATP synthase peripheral stalk subunit OSCP)
- CASP3 (caspase 3)
- CASP9 (caspase 9)
- COX4I1 (cytochrome c oxidase subunit 4I1)
- COX4I2 (cytochrome c oxidase subunit 4I2)
- COX5A (cytochrome c oxidase subunit 5A)
- COX5B (cytochrome c oxidase subunit 5B)
- COX6A1 (cytochrome c oxidase subunit 6A1)
- COX6A2 (cytochrome c oxidase subunit 6A2)
- COX6B1 (cytochrome c oxidase subunit 6B1)
- COX6B2 (cytochrome c oxidase subunit 6B2)
- COX6C (cytochrome c oxidase subunit 6C)
- COX6CP3 (cytochrome c oxidase subunit 6C pseudogene 3)
- COX7A1 (cytochrome c oxidase subunit 7A1)
- COX7A2 (cytochrome c oxidase subunit 7A2)
- COX7A2L (cytochrome c oxidase subunit 7A2 like)
- COX7B (cytochrome c oxidase subunit 7B)
- COX7B2 (cytochrome c oxidase subunit 7B2)
- COX7C (cytochrome c oxidase subunit 7C)
- COX8A (cytochrome c oxidase subunit 8A)
- COX8C (cytochrome c oxidase subunit 8C)
- COXFA4 (cytochrome c oxidase associated subunit FA4)
- COXFA4L2 (cytochrome c oxidase hypoxia associated subunit FA4L2)
- CYC1 (cytochrome c1)
- CYCS (cytochrome c, somatic)
- GPR37 (G protein-coupled receptor 37)
- HTRA2 (HtrA serine peptidase 2)
- LRRK2 (leucine rich repeat kinase 2)
- MT-ATP6 (mitochondrially encoded ATP synthase 6)
- MT-ATP8 (mitochondrially encoded ATP synthase 8)
- MT-CO1 (mitochondrially encoded cytochrome c oxidase I)
- MT-CO2 (mitochondrially encoded cytochrome c oxidase II)
- MT-CO3 (mitochondrially encoded cytochrome c oxidase III)
- MT-CYB (mitochondrially encoded cytochrome b)
- MT-ND1 (mitochondrially encoded NADH dehydrogenase 1)
- MT-ND2 (mitochondrially encoded NADH dehydrogenase 2)
- MT-ND3 (mitochondrially encoded NADH dehydrogenase 3)
- MT-ND4 (mitochondrially encoded NADH dehydrogenase 4)
- MT-ND4L (mitochondrially encoded NADH 4L dehydrogenase)
- MT-ND5 (mitochondrially encoded NADH dehydrogenase 5)
- MT-ND6 (mitochondrially encoded NADH dehydrogenase 6)
- NDUFA1 (NADH:ubiquinone oxidoreductase subunit A1)
- NDUFA10 (NADH:ubiquinone oxidoreductase subunit A10)
- NDUFA2 (NADH:ubiquinone oxidoreductase subunit A2)
- NDUFA3 (NADH:ubiquinone oxidoreductase subunit A3)
- NDUFA5 (NADH:ubiquinone oxidoreductase subunit A5)
- NDUFA6 (NADH:ubiquinone oxidoreductase subunit A6)
- NDUFA7 (NADH:ubiquinone oxidoreductase subunit A7)
- NDUFA8 (NADH:ubiquinone oxidoreductase subunit A8)
- NDUFA9 (NADH:ubiquinone oxidoreductase subunit A9)
- NDUFAB1 (NADH:ubiquinone oxidoreductase subunit AB1)
- NDUFB1 (NADH:ubiquinone oxidoreductase subunit B1)
- NDUFB10 (NADH:ubiquinone oxidoreductase subunit B10)
- NDUFB2 (NADH:ubiquinone oxidoreductase subunit B2)
- NDUFB3 (NADH:ubiquinone oxidoreductase subunit B3)
- NDUFB4 (NADH:ubiquinone oxidoreductase subunit B4)
- NDUFB5 (NADH:ubiquinone oxidoreductase subunit B5)
- NDUFB6 (NADH:ubiquinone oxidoreductase subunit B6)
- NDUFB7 (NADH:ubiquinone oxidoreductase subunit B7)
- NDUFB8 (NADH:ubiquinone oxidoreductase subunit B8)
- NDUFB9 (NADH:ubiquinone oxidoreductase subunit B9)
- NDUFC1 (NADH:ubiquinone oxidoreductase subunit C1)
- NDUFC2 (NADH:ubiquinone oxidoreductase subunit C2)
- NDUFS1 (NADH:ubiquinone oxidoreductase core subunit S1)
- NDUFS2 (NADH:ubiquinone oxidoreductase core subunit S2)
- NDUFS3 (NADH:ubiquinone oxidoreductase core subunit S3)
- NDUFS4 (NADH:ubiquinone oxidoreductase subunit S4)
- NDUFS5 (NADH:ubiquinone oxidoreductase subunit S5)
- NDUFS6 (NADH:ubiquinone oxidoreductase subunit S6)
- NDUFS7 (NADH:ubiquinone oxidoreductase core subunit S7)
- NDUFS8 (NADH:ubiquinone oxidoreductase core subunit S8)
- NDUFV1 (NADH:ubiquinone oxidoreductase core subunit V1)
- NDUFV2 (NADH:ubiquinone oxidoreductase core subunit V2)
- NDUFV3 (NADH:ubiquinone oxidoreductase subunit V3)
- PARK7 (Parkinsonism associated deglycase)
- PINK1 (PTEN induced kinase 1)
- PPID (peptidylprolyl isomerase D)
- PRKN (parkin RBR E3 ubiquitin protein ligase)
- SDHA (succinate dehydrogenase complex flavoprotein subunit A)
- SDHB (succinate dehydrogenase complex iron sulfur subunit B)
- SDHC (succinate dehydrogenase complex subunit C)
- SDHCP5 (SDHC pseudogene 5)
- SDHD (succinate dehydrogenase complex subunit D)
- SEPTIN5 (septin 5)
- SLC18A1 (solute carrier family 18 member A1)
- SLC18A2 (solute carrier family 18 member A2)
- SLC25A31 (solute carrier family 25 member 31)
- SLC25A4 (solute carrier family 25 member 4)
- SLC25A5 (solute carrier family 25 member 5)
- SLC25A6 (solute carrier family 25 member 6)
- SLC6A3 (solute carrier family 6 member 3)
- SNCA (synuclein alpha)
- SNCAIP (synuclein alpha interacting protein)
- TH (tyrosine hydroxylase)
- UBA1 (ubiquitin like modifier activating enzyme 1)
- UBA7 (ubiquitin like modifier activating enzyme 7)
- UBB (ubiquitin B)
- UBE2G1 (ubiquitin conjugating enzyme E2 G1)
- UBE2G2 (ubiquitin conjugating enzyme E2 G2)
- UBE2J1 (ubiquitin conjugating enzyme E2 J1)
- UBE2J2 (ubiquitin conjugating enzyme E2 J2)
- UBE2L3 (ubiquitin conjugating enzyme E2 L3)
- UBE2L6 (ubiquitin conjugating enzyme E2 L6)
- UCHL1 (ubiquitin C-terminal hydrolase L1)
- UQCR10 (ubiquinol-cytochrome c reductase, complex III subunit X)
- UQCR10P1 (UQCR10 pseudogene 1)
- UQCR11 (ubiquinol-cytochrome c reductase, complex III subunit XI)
- UQCRB (ubiquinol-cytochrome c reductase binding protein)
- UQCRC1 (ubiquinol-cytochrome c reductase core protein 1)
- UQCRC2 (ubiquinol-cytochrome c reductase core protein 2)
- UQCRFS1 (ubiquinol-cytochrome c reductase, Rieske iron-sulfur polypeptide 1)
- UQCRH (ubiquinol-cytochrome c reductase hinge protein)
- UQCRHL (ubiquinol-cytochrome c reductase hinge protein like)
- UQCRQ (ubiquinol-cytochrome c reductase complex III subunit VII)
- VDAC1 (voltage dependent anion channel 1)
- VDAC2 (voltage dependent anion channel 2)
- VDAC2P5 (VDAC2 pseudogene 5)
- VDAC3 (voltage dependent anion channel 3)

Gene set: KEGG_PARKINSONS_DISEASE
Parkinson's disease. Parkinson's disease (PD) is a progressive neurodegenerative movement disorder that results primarily from the death of dopaminergic neurons in the substantia nigra. Mutations in alpha-synuclein, UCHL1 (a ubiquitin carboxy-terminal hydrolase L1), parkin, DJ1 (a parkin-associated protein involved with oxidative stress), and PINK1 (a putative serine threonine kinase) are known to cause early-onset PD. Mutations or altered expression of these proteins contributes to PD pathogenesis through common mechanisms that result in proteasome dysfunction, mitochondrial impairment, and oxidative stress. Point mutations in alpha-synuclein and the recently described Iowan functional duplication of alpha-synuclein lead to excessive intracellular accumulation and protofibril formation. Decrease in the amount of soluble alpha-synuclein tends to increase free cytoplasmic dopamine and the formation of reactive oxygen species (ROS). Indeed, formation of protofibrils or aggregates and Lewy bodies (LBs) diminishes the availability of the physiological forms of alpha-synuclein, favoring an increase in TH (tyrosine hydroxylase) and DAT (dopamine transporter), but diminishes vesicles formation and neuronal plasticity. Modification of parkin and UCHL1 are associated with the ubiquitin-proteasome system pathway and may increase proteotoxic stress. Mutations in parkin, DJ1, and PINK1 may alter mitochondiral activity, potentially impairing proteasomal function. Environmental toxins such as N-methyl-4-phenyl-1,2,3,6-tetrahydropyridine (MPTP) and rotenone can cause mitochondrial dysfunction and oxidative stress.
Exact source: hsa05012
